Artibeus hirsutus: curated Gene Ontology annotations
Source: UniProt-GOA
Evidence codes: ISS sequence or structural similarity

mitochondrial inner membrane (cellular component, GO:0005743)
- MT-CYB (Cytochrome b): located in, ISS
